Organism: Homo sapiens
Source: Gene Ontology annotations
Aspect: molecular function
Evidence codes: IDA direct assay; ISS sequence or structural similarity

Genes annotated directly (2):
- ERBB2 (erb-b2 receptor tyrosine kinase 2): enables, IDA PMID:21555369
- SPTY2D1 (SPT2 chromatin protein domain containing 1): enables, ISS

GO term: RNA polymerase I core binding
Binding to a RNA polymerase I core enzyme, a multisubunit eukaryotic nuclear RNA polymerase typically composed of seventeen subunits.
Identifier: GO:0001042
Parent terms: is a RNA polymerase core enzyme binding
